# CHEMBL251369

Organism: Homo sapiens
Source: DSigDB
Evidence: PubChem bioassay activity

Targets (4):
- MITF (melanocyte inducing transcription factor): AC50_uM 11.933 uM
- TDP1 (tyrosyl-DNA phosphodiesterase 1): Potency 11.5821 uM; Potency 14.581 uM
- DRD2 (dopamine receptor D2)
- HSP90AA1 (heat shock protein 90 alpha family class A member 1): AC50_uM 3.635 uM
